# GOBP_REGULATION_OF_TOLL_LIKE_RECEPTOR_9_SIGNALING_PATHWAY

Organism: Mus musculus
Source: MSigDB 2026.2.Mm, GO biological process

regulation of toll-like receptor 9 signaling pathway

Members (21):
- Gramd4 (GRAM domain containing 4)
- Ptprs (protein tyrosine phosphatase receptor type S)
- Pld4 (phospholipase D family member 4)
- Slc15a4 (solute carrier family 15, member 4)
- Msr1 (macrophage scavenger receptor 1)
- Rab7b (RAB7B, member RAS oncogene family)
- Tasl (TLR adaptor interacting with endolysosomal SLC15A4)
- Ptpn22 (protein tyrosine phosphatase, non-receptor type 22 (lymphoid))
- Rtn4 (reticulon 4)
- Adcy7 (adenylate cyclase 7)
- Lyn (Lyn proto-oncogene, Src family tyrosine kinase)
- Treml4 (triggering receptor expressed on myeloid cells-like 4)
- Zdhhc3 (zinc finger, DHHC domain containing 3)
- Egfr (epidermal growth factor receptor)
- Tlr9 (toll-like receptor 9)
- Rsad2 (radical S-adenosyl methionine domain containing 2)
- Hmgb1 (high mobility group box 1)
- Ppt1 (palmitoyl-protein thioesterase 1)
- Cd300ld3 (CD300 molecule like family member D3)
- Syk (spleen tyrosine kinase)
- Pld3 (phospholipase D family member 3)

Exact source: GO:0034163
